# Immune defect due to absence of thymus

Organism: Homo sapiens
Source: Enrichr library Rare Diseases AutoRIF Gene Lists
Set type: genes associated with a disease
Resource: https://amp.pharm.mssm.edu/geneshot/

Genes (24):
IL10, PPY, C2, C3, C5, F2, PTER, CD4, RAG1, FOXP3, USP18, CDC45, MYH3, ACE, CD40, ELL, IKZF2, TNF, RAG2, APCS, SHBG, FOXN1, RHO, SERPING1
